Phenotype: behavioral developmental delay
Species: Mus musculus
Database: Mouse Genome Informatics, Mammalian Phenotype annotations of single-gene genotypes
Description: late onset of the appearance or disappearance of a behavior or behavioral milestone during the development of an organism compared to controls
Identifier: MP:0021165
Parent terms: is a abnormal behavior
Child terms with annotated genes: delayed suckling reflex loss (1); motor developmental delay (2)

Genes whose perturbation gives this phenotype (5):
- Otud7a (OTU domain containing 7A): Otud7a<em1Cpsc>/Otud7a<em1Cpsc> PMID:29395075
- Camkmt (calmodulin-lysine N-methyltransferase): Camkmt<tm1Rpav>/Camkmt<tm1Rpav> PMID:26247364
- Kif4 (kinesin family member 4): Kif4<em1Noh>/Y PMID:36482480
- Rnd3 (Rho family GTPase 3): Rnd3<Gt(OST364657)Lex>/Rnd3<Gt(OST364657)Lex> PMID:21552537
- Hnrnpu (heterogeneous nuclear ribonucleoprotein U): Hnrnpu<em1Frk>/Hnrnpu<+> PMID:37782669

Further genes annotated to more specific terms (2):
- Tubb4a (tubulin, beta 4A class IVA)
- Hmbs (hydroxymethylbilane synthase)
